Organism: Rattus norvegicus
Source: miEAA, miRWalk Pathways mature

microRNAs (5):
rno-miR-30d-5p, rno-miR-30a-5p, rno-miR-30c-5p, rno-miR-30e-5p, rno-miR-30b-5p

microRNA set: P04397 p53 pathway by glucose deprivation
